Organism: Homo sapiens
Source: Harmonizome dataset Pathway Commons Protein-Protein Interactions
Set type: interacting protein
Association: protein-protein associations from low-throughput or high-throughput protein-protein interaction data
Measurement: association by data aggregation

Genes (16):
- ACTN2 (actinin alpha 2)
- AKAP9 (A-kinase anchoring protein 9)
- CAMK2A (calcium/calmodulin dependent protein kinase II alpha)
- CAMK2B (calcium/calmodulin dependent protein kinase II beta)
- CAMK2D (calcium/calmodulin dependent protein kinase II delta)
- CAMK2G (calcium/calmodulin dependent protein kinase II gamma)
- DLG4 (discs large MAGUK scaffold protein 4)
- EGFR (epidermal growth factor receptor)
- GRIN1 (glutamate ionotropic receptor NMDA type subunit 1)
- GRIN2A (glutamate ionotropic receptor NMDA type subunit 2A)
- GRIN2B (glutamate ionotropic receptor NMDA type subunit 2B)
- GRIN2C (glutamate ionotropic receptor NMDA type subunit 2C)
- GRIN2D (glutamate ionotropic receptor NMDA type subunit 2D)
- HSPA1B (heat shock protein family A (Hsp70) member 1B)
- NEFL (neurofilament light chain)
- PAWR (pro-apoptotic WT1 regulator)

Gene set: SLC5A1
solute carrier family 5 (sodium/glucose cotransporter), member 1. This gene encodes a member of the sodium-dependent glucose transporter (SGLT) family. The encoded integral membrane protein is the primary mediator of dietary glucose and galactose uptake from the intestinal lumen. Mutations in this gene have been associated with glucose-galactose malabsorption. Multiple transcript variants encoding different isoforms have been found for this gene. [provided by RefSeq, Jan 2012] (NCBI Entrez Gene Database, 6523)
Link: http://www.ncbi.nlm.nih.gov/gene/6523
